Organism: Caenorhabditis elegans
Source: WormEnrichr library Anatomic Associations WormBase 2018
Set type: genes associated with an anatomical structure

Genes (32):
- arl-13 (ADP-ribosylation factor-like protein 13B)
- arl-6 (ADP-ribosylation factor-like protein 6)
- atp-2 (ATP synthase subunit beta, mitochondrial)
- bbs-1 (BBSome complex member BBS1)
- bbs-2 (BBSome complex member bbs-2)
- bbs-5 (BBSome complex member bbs-5)
- bbs-8 (Tetratricopeptide repeat protein 8)
- ceh-13 (Homeobox protein ceh-13)
- che-13 (Intraflagellar transport protein che-13)
- che-2 (WD_REPEATS_REGION domain-containing protein)
- cwp-5 (Coexpressed With Polycystins)
- eat-20 (Abnormal pharyngeal pumping eat-20)
- flp-17 (FMRF-Like Peptide)
- flp-5 (GAKFIRF-amide)
- flp-6 (QQDSEVEREMM)
- gly-2 (Alpha-1,6-mannosylglycoprotein 6-beta-N-acetylglucosaminyltransferase)
- ins-2 (putative insulin-like peptide beta-type 2)
- klp-6 (Kinesin-like protein)
- ldb-1 (LIM domain-binding protein 1;LIM interaction domain-containing protein)
- lov-1 (Location of vulva defective 1)
- mab-20 (Semaphorin-2A)
- mab-3 (Protein male abnormal 3)
- mec-6 (Mechanosensory abnormality protein 6)
- nphp-1 (Nephrocystin-1-like protein)
- nphp-4 (uncharacterized protein)
- osm-12 (BBSome complex member bbs-7)
- osm-5 (Intraflagellar transport protein 88 homolog)
- osm-9 (Ion transport domain-containing protein)
- pkd-2 (Polycystin-2)
- sop-3 (Mediator complex subunit 1;Mediator of RNA polymerase II transcription subunit 1.1)
- stam-1 (Signal transducing adapter molecule 1)
- unc-130 (Forkhead box protein unc-130)

Set: R5BL(WBbt:0004022)
